cyclin-dependent protein kinase activity (GO:0097472)
Caenorhabditis elegans, WormEnrichr library Coexpression Predicted GO Molecular Function 2018

Set type: genes predicted for the term from their co-expression with genes already linked to it

Genes (26):
- sna-1 (Small Nuclear RNA (snRNA) Associated protein)
- aph-1 (Gamma-secretase subunit aph-1)
- lin-53 (putative histone-binding protein lin-53)
- ari-1.4 (Ariadne domain-containing protein;RBR-type E3 ubiquitin transferase)
- snpc-1.1 (snRNA-activating protein complex subunit 1)
- tut-2 (Cytoplasmic tRNA 2-thiolation protein 2)
- ZK973.11 (Thioredoxin domain-containing protein)
- rsa-1 (Serine/threonine-protein phosphatase 2A regulatory subunit rsa-1)
- cic-1 (Cyclin-C)
- dut-1 (dUTP diphosphatase)
- zfp-2 (Zinc finger protein zfp-2)
- wdr-5.1 (WD repeat-containing protein wdr-5.1)
- spd-2 (Spindle-defective protein 2)
- pafo-1 (RNA polymerase II-associated factor 1 homolog)
- pcm-1 (Protein-L-isoaspartate O-methyltransferase)
- swd-2.2 (WD_REPEATS_REGION domain-containing protein)
- lag-1 (Suppressor of hairless protein homolog)
- mys-1 (Histone acetyltransferase Tip60 homolog)
- nfyc-1 (Nuclear transcription factor Y subunit nfyc-1)
- mig-5 (Segment polarity protein dishevelled homolog mig-5)
- inx-7 (Innexin;Innexin-7)
- ify-1 (Securin-like protein)
- R05D3.8 (Putative RNA-binding protein R05D3.8)
- zen-4 (Kinesin-like protein)
- fbxl-2 (F-box domain-containing protein)
- ztf-3 (C2H2-type domain-containing protein)
